response to L-leucine
Homo sapiens, Harmonizome dataset GO Biological Process Annotations 2025

Link: http://amigo.geneontology.org/amigo/term/GO:0043201
Set type: biological process
Association: gene-biological process associations from curated gene annotations
Measurement: association by literature curation

Genes (12):
EP300, STAMBPL1, RPTOR, UBR1, UBR2, MTOR, RRAGD, SESN2, KLHL22, SESN1, LARS1, SESN3
